Gene set: MP_POSTNATAL_LETHALITY_COMPLETE_PENETRANCE
Species: Mus musculus
Database: MSigDB 2026.2.Mm, Mammalian Phenotype Ontology
Description: premature death anytime between the neonatal period and weaning age of all organisms of a given genotype in a population (Mus: P1 to approximately 3 weeks of age)
Exact source: MP:0011085

Members (458):
Ache, Acta1, Actc1, Acvr2b, Adam17, Adam22, Adam23, Adamtsl2, Adarb1, Adcy3, Adcy7, Adcyap1, Adk, Afg3l2, Agpat1, Ahi1, Aldh1a2, Aldh5a1, Alpl, Angpt2, Ank1, Ank2, Ank3, Ano1, Apaf1,
Apc, Aqp11, Aqp2, Arg1, Arhgap35, Arl3, Arnt2, Arx, Ascl2, Asl, Atp1b2, Atp6v0a1, Atp7a, Atp7b, Atp8a2, Avp, Avpr2, Bag3, Barhl2, Baz1b, Bbip1, Bckdhb, Bclaf1, Bdnf, Bicc1,
Bmp4, Bmp7, Bsnd, Btbd7, C1galt1c1, Cacna1a, Cacna1c, Camta1, Card14, Carnmt1, Casp3, Casr, Cbfb, Ccdc39, Ccdc40, Ccdc65, Cct2, Cd247, Cdkn1c, Celf2, Cep55, Cfc1, Cfl2, Cftr, Chd2,
Chd4, Chd7, Chrng, Cit, Clcf1, Cldn7, Clptm1, Cnga2, Cntn1, Col4a2, Col7a1, Cps1, Crebbp, Crim1, Csf1r, Csnk1d, Cst6, Cyfip2, Cys1, Dab1, Dbt, Dchs1, Dgat2, Dhrs7b, Dlx5,
Dnaaf3, Dnaaf4, Dnm1, Dnmt3a, Dnmt3b, Dpp9, Drc1, Drgx, Dscam, Dst, Dvl3, Edn2, Edn3, Ednrb, Efnb2, Egfr, Egr2, Eif2ak3, Eln, Epc1, Epcam, Erbb3, Ercc1, Ercc5, Esrrg,
Evc, Eya4, Ezr, F10, F2, F3, Fah, Fat1, Fbn1, Fbxo7, Fermt1, Fermt3, Fgfr1, Fgfr2, Fosl2, Foxa1, Foxe1, Foxf2, Foxi3, Foxj1, Foxp2, Foxp3, Fras1, Gabrg2, Gap43,
Gars1, Gba1, Gch1, Gck, Gga2, Gja1, Gk, Gli2, Gli3, Glis3, Glra1, Gmnc, Gnas, Gnasas1, Gne, Gpc3, Grem1, Gria2, Grin1, Grin2b, Gtf2h5, Hacd2, Hap1, Hdac2, Hdac4,
Hecw2, Hes7, Hey2, Hmx3, Hoxa1, Hpdl, Hs3st1, Hsd3b7, Hydin, Id2, Igf2, Igf2r, Ighmbp2, Inpp4a, Inppl1, Ins2, Insr, Irf2bp2, Irf6, Itga9, Itgb8, Itpa, Jag2, Jun, Kat2a,
Kcna2, Kcnc1, Kcnj10, Keap1, Kif14, Kif1a, Kit, Kitl, Klf7, Klhl40, Kmt2e, Krt1, Krt14, Krt6a, Krt6b, L1cam, Lama3, Lamb2, Lamb3, Lamc2, Ldb3, Ldha, Lef1, Lgi1, Lhx5,
Lhx6, Lin28a, Lmf1, Lmna, Loxl3, Lpcat3, Maf, Mafb, Magi2, Maml1, Map1b, Map3k12, Mbd5, Mecom, Mefv, Mgat2, Mir205, Mllt3, Mmp14, Mmut, Mnt, Mocs1, Mocs2, Morrbid, mt-Rnr2,
Mtf2, Myh10, Myh11, Myh6, Myl9, Mymk, Mymx, Myo5a, Myocd, Myt1, Nags, Naxd, Neb, Nedd4l, Neurod1, Neurog2, Neurog3, Nexn, Nf1, Nfasc, Nfkbia, Ngly1, Nkx2-2, Nlrp3, Nova1,
Nova2, Nphs1, Nphs2, Nppc, Nr3c1, Nr3c2, Nr5a1, Nsd2, Ntf3, Ntn1, Ntrk1, Ntrk2, Ntrk3, Oca2, Otp, Otx2, Pafah1b1, Pax3, Pax4, Pax6, Pax8, Pcbp2, Pcca, Pcdh10, Pck1,
Pclo, Pcsk5, Pdgfc, Pdgfra, Pdx1, Perp, Pex2, Pex5, Phox2a, Pikfyve, Pitpna, Pkd1, Plac1, Plec, Plp1, Polr3gl, Pou3f1, Pou3f2, Ppm1l, Prickle1, Prkab1, Prkg1, Prox1, Prss8, Ptch1,
Ptger4, Pthlh, Ptpn6, Pts, Rbpms, Rce1, Rcor1, Ren1, Ret, Rgmb, Rgs10, Rhbdf1, Rigi, Ripk1, Robo2, Rora, Rpl38, Rps27l, Runx1, Runx3, Ryr2, Satb1, Scn1a, Scn1b, Scn2a,
Scn8a, Scnn1a, Scnn1b, Sdr9c7, Senp1, Sftpa1, Shox2, Sim2, Sirt1, Slc11a2, Slc12a1, Slc12a5, Slc17a5, Slc17a6, Slc18a2, Slc19a1, Slc1a2, Slc23a1, Slc25a12, Slc2a1, Slc2a2, Slc38a3, Slc43a2, Slc4a1, Slc4a4,
Slc6a5, Slco2a1, Slfn14, Smarcc2, Smg9, Smoc1, Snrpn, Snx27, Socs1, Socs7, Sod2, Sox10, Sox6, Sp2, Sp9, Speg, Spi1, Spin1, Spink1, Sppl3, Spta1, Srsf5, St14, Stim1, Stk36,
Stra6, Stx1b, Suco, Sv2a, Syk, Syngap1, Synj1, Syt1, Syt13, Tab1, Tardbp, Tbc1d24, Tbk1, Tbr1, Tcf12, Tcf4, Tcirg1, Tfap2b, Tgfb1, Tgfb3, Th, Thra, Tk2, Tmem216, Tnni3,
Tor1a, Tpm2, Traf3, Traf6, Trf, Trp53, Trp53bp2, Trp73, Ttc7, Twsg1, Unc13a, Unc79, Utf1, Vac14, Vamp1, Vcp, Vegfa, Vkorc1, Wfdc2, Wnt4, Wt1os, Wwox, Xdh, Xirp2, Xpnpep1,
Zfp36l2, Zfp423, Zfp800, Zfp871, Zfx, Zic1, Zic2, Zmpste24
